Organism: Homo sapiens
Source: miEAA, miRTarBase mature

microRNAs (16):
- hsa-miR-5695
- hsa-miR-4437
- hsa-miR-515-5p
- hsa-miR-6131
- hsa-miR-519e-5p
- hsa-miR-6774-5p
- hsa-miR-3663-5p
- hsa-miR-3620-5p
- hsa-miR-6848-3p
- hsa-miR-519d-5p
- hsa-miR-122-5p
- hsa-miR-6843-3p
- hsa-miR-4674
- hsa-miR-1587
- hsa-miR-98-5p
- hsa-miR-635

microRNA set: CHST3
